Organism: Mus musculus
Source: TransmiR v3, ChIP-seq

Level 1: binding at a predicted promoter (56):
mmu-let-7a-2, mmu-mir-100, mmu-mir-101c, mmu-mir-10a, mmu-mir-12196, mmu-mir-12202, mmu-mir-124-2, mmu-mir-124b, mmu-mir-125b-1, mmu-mir-128-2, mmu-mir-130c, mmu-mir-1893, mmu-mir-1895, mmu-mir-1897, mmu-mir-1901, mmu-mir-1927, mmu-mir-219a-1, mmu-mir-219c, mmu-mir-21c, mmu-mir-3062, mmu-mir-3074-1, mmu-mir-3099, mmu-mir-3103, mmu-mir-340, mmu-mir-344-2,
mmu-mir-350, mmu-mir-466j, mmu-mir-484, mmu-mir-5104b, mmu-mir-5625, mmu-mir-6335, mmu-mir-6344, mmu-mir-6379, mmu-mir-6405, mmu-mir-6411, mmu-mir-676, mmu-mir-6906, mmu-mir-6917, mmu-mir-6935, mmu-mir-6956, mmu-mir-6975, mmu-mir-6995, mmu-mir-7005, mmu-mir-7045, mmu-mir-706, mmu-mir-7224, mmu-mir-7231, mmu-mir-760, mmu-mir-7655, mmu-mir-7666,
mmu-mir-7670, mmu-mir-7689, mmu-mir-8094, mmu-mir-8114, mmu-mir-879, mmu-mir-9b-2

Level 2: binding at a promoter supported by high-throughput data (24):
- mmu-mir-721
- mmu-mir-615
- mmu-mir-709
- mmu-mir-5133
- mmu-mir-3572
- mmu-mir-6987
- mmu-mir-301a
- mmu-mir-1964
- mmu-mir-219a-2
- mmu-mir-137
- mmu-mir-181b-2
- mmu-mir-688
- mmu-let-7c-1
- mmu-mir-7006
- mmu-mir-99a
- mmu-mir-6930
- mmu-mir-122
- mmu-mir-125b-2
- mmu-mir-6402
- mmu-mir-5124a
- mmu-mir-181a-2
- mmu-mir-10b
- mmu-mir-6916
- mmu-mir-219b

Transcription factor: Hoxd9 (homeobox D9)
